Organism: Homo sapiens
Source: Harmonizome dataset GO Biological Process Annotations 2015
Set type: biological process

Genes (27):
HOXD11, BMPR2, SOX9, PKDCC, CCN1, GLI3, SMAD3, BMP4, RELA, IHH, LOXL2, BMP2, RUNX2, SOX6, SCX, ACVRL1, SOX5, ZBTB16, GDF5, FGF18, BMPR1B, WNT5A, POR, BMP1, BMP6,
HOXA11, SMAD1

Set: positive regulation of cartilage development
Any process that increases the rate, frequency, or extent of cartilage development, the process whose specific outcome is the progression of the cartilage over time, from its formation to the mature structure. Cartilage is a connective tissue dominated by extracellular matrix containing collagen type II and large amounts of proteoglycan, particularly chondroitin sulfate. (Gene Ontology, GO_0061036)
Link: http://amigo.geneontology.org/amigo/term/GO:0061036
